Organism: Homo sapiens
Source: Human Phenotype Ontology gene annotations

Genes with this phenotype in their diseases (1):
- NOTCH2 (notch receptor 2): acroosteolysis dominant type (OMIM:102500)

Phenotype: Tall lumbar vertebral bodies
Identifier: HP:0008421
Parent terms: is a Increased vertebral height
